Organism: Homo sapiens
Source: Harmonizome dataset PFOCR Pathway Figure Associations 2024
Set type: pathway
Association: protein-pathway associations extracted from figures in published literature
Measurement: association by literature curation

Genes (8):
EGFR, GAB1, GRB2, HGF, MTOR, RAC1, SRC, STAT3

Set: PMC10417792__F1
The MET signaling pathway and the sites of action for MET targeted therapies (Pathway Figure Optical Character Recognition, )
Study: PMC10417792
Link: https://pfocr.wikipathways.org/figures/PMC10417792__F1.html
